GO term: iron ion transmembrane transporter inhibitor activity
Species: Mus musculus
Database: Gene Ontology annotations
Description: Binds to and stops, prevents, or reduces the activity of an iron ion transmembrane transporter.
Identifier: GO:0097690
Synonyms: iron channel inhibitor activity
Parent terms: is a transporter inhibitor activity
Aspect: molecular function
Evidence codes: IBA biological aspect of ancestor; ISO sequence orthology

Genes annotated directly (2):
- Hamp (hepcidin antimicrobial peptide): enables, IBA; ISO
- Hamp2 (hepcidin antimicrobial peptide 2): enables, IBA; ISO
